regulation of connective tissue replacement (GO:1905203)
Homo sapiens, miEAA, GO Annotations indirect mature

microRNAs (64):
- hsa-miR-101-3p
- hsa-miR-106a-5p
- hsa-miR-1179
- hsa-miR-1266-3p
- hsa-miR-128-3p
- hsa-miR-1285-3p
- hsa-miR-141-5p
- hsa-miR-144-5p
- hsa-miR-1470
- hsa-miR-17-5p
- hsa-miR-181a-5p
- hsa-miR-18a-5p
- hsa-miR-20a-5p
- hsa-miR-2115-3p
- hsa-miR-215-5p
- hsa-miR-216a-3p
- hsa-miR-221-3p
- hsa-miR-27a-3p
- hsa-miR-27b-3p
- hsa-miR-3160-5p
- hsa-miR-3180-5p
- hsa-miR-3183
- hsa-miR-3187-5p
- hsa-miR-335-3p
- hsa-miR-3681-3p
- hsa-miR-377-3p
- hsa-miR-378a-3p
- hsa-miR-3960
- hsa-miR-423-5p
- hsa-miR-4292
- hsa-miR-4308
- hsa-miR-4310
- hsa-miR-4446-5p
- hsa-miR-4467
- hsa-miR-4497
- hsa-miR-4530
- hsa-miR-4639-5p
- hsa-miR-4667-3p
- hsa-miR-4723-3p
- hsa-miR-4755-5p
- hsa-miR-4762-5p
- hsa-miR-4789-3p
- hsa-miR-5006-3p
- hsa-miR-513a-5p
- hsa-miR-5189-5p
- hsa-miR-551b-5p
- hsa-miR-605-5p
- hsa-miR-612
- hsa-miR-642a-5p
- hsa-miR-6721-5p
- hsa-miR-675-5p
- hsa-miR-6769b-3p
- hsa-miR-6791-5p
- hsa-miR-6853-5p
- hsa-miR-6860
- hsa-miR-6885-3p
- hsa-miR-7111-3p
- hsa-miR-7152-5p
- hsa-miR-7157-5p
- hsa-miR-8072
- hsa-miR-8485
- hsa-miR-9-5p
- hsa-miR-922
- hsa-miR-939-3p
